Gene list: H3K9me3 Mesenchymal Stem Cell Derived Adipocyte Cultured Cells
Species: Homo sapiens
Database: Enrichr library Epigenomics Roadmap HM ChIP-seq
Set type: genes marked by a histone modification in a cell type, from ChIP-seq
Resource: http://www.roadmapepigenomics.org/

Genes (230):
ABCC12, ACOXL, ACSL4, ACTN2, AKR1D1, AMOT, ANKRD34B, ANKRD34C, ARHGAP39, ARX, ASB10, ASTN1, ATOH1, ATP6AP2, AWAT1, B4GALNT3, BAAT, BIRC8, C1QL4, CA10, CACNG1, CASP14, CCDC166, CCDC60, CD40LG,
CDC50B, CNGA3, COX7B, CR2, CXCL14, CYP2J2, CYSLTR2, DDX25, DEFB128, DIAPH2, DIO2, DOCK11, DOCK2, DSC3, EN2, FAAH, FABP6, FBLL1, FBXO39, FEM1C, FERD3L, FETUB, FOXI3, FTMT, FTSJ1,
GDPD2, GHRH, GHSR, GJD2, GLB1L3, GNL3L, GPR101, GPR26, GPR6, GRHL2, HOXD10, HRG, ICAM5, IKZF1, IL1RAPL1, ISL2, ITGB1BP2, ITIH6, KCNA3, KCNK10, KCNK16, KIR2DL1, KIR2DL2, KIR2DL3, KIR2DL4,
KIR2DL5A, KIR2DL5B, KIR2DP1, KIR2DS1, KIR2DS2, KIR2DS3, KIR2DS4, KIR2DS5, KIR3DL1, KIR3DL2, KIR3DL3, KIR3DP1, KIR3DS1, KLHL35, KRTAP4-1, LAS1L, LHX9, LINC00261, LRG1, LYPD5, LYZL4, MAB21L2, MAGEC2, MAP7D2, MIR105-1,
MIR105-2, MIR154, MIR374B, MIR374C, MIR421, MIR488, MIR767, MORC4, MSL3, MSL3B, MUC13, MYF5, NAT1, NAT2, NECAB1, NEUROD1, NKAPL, NKX2-3, NKX2-4, NKX2-6, NOS3, NPFFR1, NR0B1, NRK, NUP62CL,
OGT, OPN1SW, OR10A2, OR10A5, OR10A6, OR10H3, OR10H4, OR10J5, OR13A1, OR1F1, OR1F2P, OR2AT4, OR2C1, OR2L2, OR2L3, OR2L5, OR2L8, OR4A15, OR4A5, OR4A8, OR4D5, OR52B4, OR5K1, OR5K2, OR5M11,
OR9I1, PAPOLB, PAX9, PCDHA1, PCDHA11, PCDHGA7, PCDHGB5, PCP4L1, PDHA2, PDZD2, PGBD5, PGK1, PIK3R5, PLD4, PNOC, POM121L2, POMC, POU4F1, POU6F2, PRSS58, RANBP17, RBM44, RBMX2, RBP7, RDH16,
RHOBTB1, RIC3, RIMBP2, RNF130, RPA2, RSPO4, RTBDN, SCN10A, SDR42E1, SEL1L2, SEMG1, SEMG2, SERPINA9, SHE, SIRPB1, SIRPG, SLC10A4, SLC13A5, SLC34A2, SLC35A2, SLFN12, SLFN12L, SNCA, SNX16, SOX17,
SOX3, SPHKAP, SPRR3, SSTR1, SUN5, SYNPR, SYT13, TAL1, TCEAL5, TCF24, TCHH, TFAP2A, TMEM108, TMEM225, TNK1, TSPAN6, UCP1, USP51, VGLL1, VGLL2, VWA2, WNK3, XCR1, XIAP, ZBTB33,
ZCCHC12, ZCCHC18, ZIC3, ZPBP2, ZSCAN18
